Organism: Candida parapsilosis CDC317
Source: Gene Ontology annotations
Aspect: biological process
Evidence codes: IEP expression pattern; IMP mutant phenotype

Genes annotated directly (2):
- OSC1: acts upstream of or within, IEP PMID:27707801
- OCT1: acts upstream of or within, IEP PMID:27707801; IMP PMID:34089318

Further genes annotated to more specific terms (143):
MNS1, CPAR2_805580, CPAR2_601760, CAR1, PDE1, CPAR2_701130, CPAR2_212280, RTT101, SKP1, CPAR2_206310, CPAR2_806460, CPAR2_601740, SKI2, VPS4, CPAR2_207220, CPAR2_100380, SNF7, VPS22, SPO1, PRE5, HMX1, PLB51, SNX4, UBC4, NPL4,
SCL1, CPAR2_804830, ATG1, CPAR2_205130, CPAR2_100040, GPD2, GCV1, CPAR2_802540, LIP1, YDJ1, PLB5, CPAR2_601970, PIM1, PRE10, AMO1, CPAR2_400830, PRE1, PUP3, CPAR2_808590, CPAR2_108740, GPM2, HNT2, CPAR2_405040, PRE2, CPAR2_214150,
PRE3, CPAR2_405550, CPAR2_100630, ADH1, UBP6, UGA2, CDC19, ATC1, LIP7, CPAR2_500310, PUP2, PUP1, GND1, DCW1, CPAR2_802300, CPAR2_106050, CPAR2_302550, PXP2, HAM1, VPS2, PRE6, CPAR2_601390, CPAR2_701190, CPAR2_106190, CPAR2_807720,
SUV3, VPS24, CPAR2_703690, RAT1, RAD6, GCV3, VPS27, CPAR2_700760, UGA11, CPAR2_100420, LIP2, RRP6, PRE8, MNX2, CPAR2_212780, CAR2, CPAR2_603430, CPAR2_601750, CPAR2_400650, CPAR2_802090, CPAR2_502910, HSE1, PRE9, MNX1, VPS28,
ATG9, CPAR2_201250, GCV2, CPAR2_207470, CPAR2_603660, CPAR2_109910, CPAR2_102250, YUH2, GLK1, ATG15, VPS36, PUT1, CPAR2_403290, CPAR2_500450, UBR1, PIF1, CPAR2_702830, CPAR2_703940, CPAR2_207000, CPAR2_202960, CPAR2_401690, GPD1, RNH35, CPAR2_403630, CPAR2_102920,
TPI1, AUT7, CDH1, CPAR2_502150, DCP2, SKI3, PLB3, CPAR2_406030, CPAR2_106260, CDC48, CPAR2_807710, CPAR2_603150, TRX1, CPAR2_601730, DFG5, VPS20, CPAR2_404840, PAP1

GO term: catabolic process
A cellular process consisting of the biochemical pathways by which a living organism breaks down substances. This includes the breakdown of carbon compounds with the liberation of energy for use by the cell or organism.
Identifier: GO:0009056
Synonyms: breakdown of chemical; breakdown of molecule; breakdown of substance; catabolism; cellular breakdown; cellular catabolism
Parent terms: is a metabolic process
Child terms with annotated genes: allantoin catabolic process (1); autophagy (16); macromolecule catabolic process (73); amino acid catabolic process (10); nucleoside triphosphate catabolic process (1); amine catabolic process (1); lipid catabolic process (18); carbohydrate catabolic process (9); phenol-containing compound catabolic process (2); tetrapyrrole catabolic process (1); nucleobase-containing compound catabolic process (31); indole-containing compound catabolic process (2); hydrogen peroxide catabolic process (3); small molecule catabolic process (21); nucleobase catabolic process (1); organophosphate catabolic process (20); purine-containing compound catabolic process (9); pyridine-containing compound catabolic process (6); carbohydrate derivative catabolic process (11)
